Cell type: Granulocyte, Spleen
Species: Mus musculus
Database: CellMarker 2.0
Cell Ontology: CL:0000094
Papers: Transcriptional Heterogeneity and Lineage Commitment in Myeloid Progenitors. Cell 2015 (PMID 26627738) | Bioinformatics Analyses Determined the Distinct CNS and Peripheral Surrogate Biomarker Candidates Between Two Mouse Models for Progressive Multiple Sclerosis. Frontiers in immunology 2019 (PMID 30941144)
Tissue: Spleen
Condition: normal

Marker genes (10):
- Cd19 (CD19 antigen): experiment (PMID 26627738)
- CD193: company (PMID )
- Cd3e (CD3 antigen, epsilon polypeptide): reported as CD3; experiment (PMID 26627738)
- Gsr (glutathione reductase): reported as Gr1; experiment (PMID 30941144)
- Itga2 (integrin alpha 2): company (PMID )
- Itgam (integrin alpha M): company (PMID ); experiment (PMID 26627738)
- Klrb1c (killer cell lectin-like receptor subfamily B member 1C): reported as NK1.1; experiment (PMID 26627738)
- Ly6c1 (lymphocyte antigen 6 family member C1): company (PMID )
- Ly6g (lymphocyte antigen 6 family member G): experiment (PMID 30941144)
- Siglec-F: company (PMID )
